Organism: Homo sapiens
Source: miEAA, miRPathDB Reactome mature

microRNAs (19):
- hsa-miR-3143
- hsa-miR-30c-5p
- hsa-miR-4473
- hsa-miR-3666
- hsa-miR-15b-5p
- hsa-miR-615-3p
- hsa-miR-130b-3p
- hsa-miR-454-3p
- hsa-miR-93-5p
- hsa-miR-4295
- hsa-miR-92a-3p
- hsa-miR-6716-5p
- hsa-miR-130a-3p
- hsa-miR-16-5p
- hsa-miR-301b-3p
- hsa-miR-100-5p
- hsa-miR-653-5p
- hsa-miR-493-3p
- hsa-miR-301a-3p

microRNA set: Antigen processing: Ubiquitination & Proteasome degradation
